Organism: Rattus norvegicus
Source: Gene Ontology annotations
Aspect: biological process
Evidence codes: IBA biological aspect of ancestor; IEA electronic annotation; ISO sequence orthology; ISS sequence or structural similarity

Genes annotated directly (8):
- Cd74 (CD74 molecule): involved in, ISS; IBA; ISO
- Marchf7 (membrane associated ring-CH-type finger 7): involved in, ISS; ISO
- Mdm2 (MDM2 proto-oncogene): involved in, IEA; ISO
- Pcbp4 (poly(rC) binding protein 4): acts upstream of or within, ISO
- Psmd10 (proteasome 26S subunit, non-ATPase 10): involved in, ISS; ISO
- Pttg1ip (PTTG1 interacting protein): acts upstream of or within, ISO
- Senp2 (SUMO specific peptidase 2): acts upstream of or within, ISO
- Snai1 (snail family transcriptional repressor 1): involved in, IEA; ISO

Genes annotated directly: involved in, ISO (8):
Cd44, Mif, Sirt1, Twist1, Snai2, Kdm1a, Dyrk3, Dyrk1a

GO term: negative regulation of DNA damage response, signal transduction by p53 class mediator
Any process that stops, prevents, or reduces the frequency, rate or extent of the cascade of processes induced by the cell cycle regulator phosphoprotein p53, or an equivalent protein, in response to the detection of DNA damage.
Identifier: GO:0043518
Synonyms: down regulation of DNA damage response, signal transduction by p53 class mediator; down-regulation of DNA damage response, signal transduction by p53 class mediator; downregulation of DNA damage response, signal transduction by p53 class mediator; negative regulation of p53 induced by DNA damage response
Parent terms: is a regulation of DNA damage response, signal transduction by p53 class mediator; is a negative regulation of signal transduction by p53 class mediator
Regulates: negatively regulates DNA damage response, signal transduction by p53 class mediator
